Coal worker's pneumoconiosis
Homo sapiens, Enrichr library Rare Diseases GeneRIF ARCHS4 Predictions

Set type: genes associated with a disease
Resource: https://www.ncbi.nlm.nih.gov/gene/about-generif

Genes (200):
NIPAL4, SLC43A2, ATP13A3, TNIP1, PLAUR, CSF3, CEBPB, C3AR1, PRKCD, VAV1, CXCL8, SAMSN1, FCER1G, LCP2, CTSS, LILRB5, LILRB1, PIM3, PPP1R18, CREG1, IL10, CSF1R, NEURL3, GRAMD1A, SLC2A6,
ACSL1, CXCL16, SOCS1, RHBDF2, GPR132, IL1RN, MAPKAPK2, SLAMF1, RELB, KMO, NFKB1, SIRPA, C1QA, SPHK1, CLCF1, GPR84, PML, CCL3L3, PFKFB3, LACTB, IRAK2, SIGLEC9, LAMP1, LYN, SQOR,
CD163, OLR1, MX2, NCF2, NINJ1, DUSP5, TNF, CTSL, OSCAR, PTGS2, NFKB2, TRAF1, IFI30, CCRL2, ACOD1, PILRA, SERPINB2, CD14, LAPTM5, NOD2, TLR2, BCL2A1, CCR1, ZC3H12A, IL10RA,
FCGRT, ICAM1, TNFRSF1B, IL27, AMPD3, TRIM25, SUSD6, LILRB3, MOB3C, CD83, C1QC, AOAH, STX11, SLAMF7, CD68, CMPK2, RHOG, IFIT3, LILRB4, RNF19B, NFKBIE, PLEKHO1, GBP2, VASP, KCNN4,
ITGAX, PIK3R5, DHX58, SPSB1, ARHGAP31, EMILIN2, MAP2K3, TICAM1, ARAP1, MAP3K8, SOD2, FLVCR2, ZNFX1, LHFPL2, FTL, PLEKHO2, IL6, USP12, IER3, TRIP10, DENND5A, SIGLEC1, LILRA3, CTSB, HELZ2,
ADORA2A, MAN2B1, IL15RA, C5AR1, DRAM1, TLR4, IL1B, SOCS3, ADGRE2, LILRB2, NPL, ELL, CD40, OGFR, CD274, TAP1, HCAR2, CASP5, CD4, PLEK, TNFAIP2, SRC, TYROBP, UNC93B1, CH507-9B2.1,
IFNGR2, MMP19, TNFAIP8, FFAR3, MGAT1, AC013444.1, CXCL3, IL1A, TYMP, MMP9, ELF4, INSIG1, STAB1, FOSL2, CLEC4E, GRN, PIK3AP1, PTPN1, BCL3, TLR8, CLEC5A, TCIRG1, ADA2, METRNL, CXCL1,
LITAF, SERPINB8, IFIH1, THEMIS2, CCL3, MSC, IRF5, EHD1, SLC15A3, CXCL2, COXFA4L3, CCR5, PSAP, TNIP3, CTSZ, RAB7B, HCK, AQP9, OASL, FOLR2, TOM1, SBNO2, LGALS9, SPI1, MYO9B
